# Cushing Syndrome

Organism: Mus musculus
Source: Rat Genome Database disease ontology annotations
Evidence codes: IMP mutant phenotype; ISO sequence orthology

A condition caused by prolonged exposure to excess levels of cortisol (HYDROCORTISONE) or other GLUCOCORTICOIDS from endogenous or exogenous sources. It is characterized by upper body OBESITY; OSTEOPOROSIS; HYPERTENSION; DIABETES MELLITUS; HIRSUTISM; AMENORRHEA; and excess body fluid. Endogenous Cushing syndrome or spontaneous hypercortisolism is divided into two groups, those due to an excess of ADRENOCORTICOTROPIN and those that are ACTH-independent.

Genes annotated directly (8):
- Avpr1b (arginine vasopressin receptor 1B): ISO PMID:23884782
- Crh (corticotropin releasing hormone): ISO from CTD PMID:21359208
- Gabra6 (gamma-aminobutyric acid type A receptor subunit alpha 6): ISO PMID:12080446
- Gnas (GNAS complex locus): ISO from ClinVar PMID:11784876
- Nr3c1 (nuclear receptor subfamily 3, group C, member 1): IMP PMID:10471508; IMP PMID:19635986; ISO PMID:10356629
- Pomc (pro-opiomelanocortin-alpha): ISO from CTD PMID:19153526
- Prkacb (protein kinase, cAMP dependent, catalytic, beta): ISO from CTD PMID:29669941
- Prkar1a (protein kinase, cAMP dependent regulatory, type I, alpha): ISO PMID:12213893; ISO from CTD PMID:15521956

Further genes annotated to more specific terms (2):
Gcgr Armc5

Identifier: DOID:9005158
Synonyms: Cushing's syndrome
Parent terms: is a syndrome; is a adrenal gland hyperfunction
Child terms with annotated genes: ACTH-independent macronodular adrenal hyperplasia 1 (3); ACTH-independent macronodular adrenal hyperplasia 2 (1)
